Set: MP:0003795 abnormal bone structure
Species: Mus musculus
Database: Enrichr library MGI Mammalian Phenotype 2017
Set type: genes associated with a phenotype

Genes (173):
Acp2, Adar, Ajap1, Aktip, Ank, Ap4e1, Apoe, Arid3a, Bach2, Bglap, Bhmt, Btrc, Bzw2, C1qtnf2, Cand2, Cd47, Chd2, Chrna7, Chsy1, Clpp, Clvs1, Col12a1, Col2a1, Coq2, Cpeb4,
Crtap, Csf1, Csf1r, Ctsk, Cux1, Cyb561, Cyp17a1, Cyp27b1, Daam2, Dagla, Dbn1, Dcn, Dhx40, Dnase1l2, Dsg1a, Ebf1, Ebf2, Egr2, Elk4, Elmod1, Entpd6, Errfi1, Esr1, Esrra, Fam20c,
Farsa, Fgf23, Fgf7, Fgfr3, Fgl1, Fig4, Foxj3, Frzb, Fzd9, Ghrhr, Glg1, Grin2d, Hook3, Hspg2, Hyal4, Id4, Ids, Il10, Il20ra, Il6st, Inpp5d, Iqsec3, Irs1, Itch, Itgb2,
Jdp2, Kif3b, Kiss1r, Kl, Large1, Lmna, Lrp5, Map3k10, Mapkapk2, Mapkbp1, Mdk, Med22, Mturn, Myh1, Mysm1, Nab2, Nabp2, Nbr1, Ncald, Ngfr, Nhlh2, Nmnat1, Nos2, Nr1d1, Nrxn1,
Nsd3, Pard6a, Pax1, Pcolce, Pde8a, Phex, Phospho1, Phpt1, Pias2, Pitx3, Pak1, Pkp4, Ccn3, Postn, Pparg, Ppm1a, Ppp1r9b, Ppp2r3a, Prdm4, Prdm5, Pthlh, Ptpn2, Ptpn5, Pth, Pyy,
Rab24, Rad1, Rasa1, Rela, Retreg3, Rnf10, Satb1, Satb2, Scn3b, Sema3f, Setd2, Sh3bp2, Sh3gl2, Sik3, Slc12a1, Slc20a2, Slc29a1, Slc38a10, Slc40a1, Slc44a1, Slc9a4, Sncb, Snx10, Sqstm1, Sra1,
Sst, Stag3, Tead1, Thra, Thrb, Tlr4, Tmem132a, Tmem64, Tnfrsf11a, Tnfrsf11b, Tnfrsf9, Tpgs2, Tppp, Tram2, Trpv5, Ttc28, Uhrf2, Umod, Usp38, Vdr, Xbp1, Xylt1, Zmpste24
